Organism: Homo sapiens
Source: ChEA3 tissue library, muscle
Content: genes co-expressed with the factor in samples of this tissue

Co-expressed genes (300):
SHKBP1, LRRC45, MEN1, FKBP8, SLC25A1, NSMF, COPE, CORO1B, NADK, GUK1, OGFR, TSEN34, CCDC74B, ZNF837, PRKCSH, DVL2, SHISA5, PPP4C, SPATA2L, SF3B2, TRAF7, DNAL4, NELFE, SLC75A1, B3GAT3,
MTCH1, TRIP6, NDOR1, SIGMAR1, CBX8, PGRMC1, TMEM198, RUSF1, RAB34, PFKL, SLC39A1, MGAT4B, PIGQ, OTUD5, SDF4, GNB2, RHBDD2, GALK1, STX10, FBXW9, KLHL17, KIF7, CDIPT, CCDC102A, RBM15B,
RNPEP, NT5C3B, NAGA, GPR108, CSNK1G2, NRSN2, ENKD1, UNC45A, ABHD12, PIK3R2, MFSD12, ZDHHC12, IFT140, SYDE1, RNF40, PCED1A, PAXX, C1orf159, PGLS, RUSC1, TTLL12, GPSM1, CERS2, PUSL1, LMF2,
ARHGDIA, PTMS, LEMD2, SNX17, ACD, TMEM115, NAT14, RAVER1, SCAMP4, RAB35, LMAN2, BAX, SLC35H1, IP6K1, TRADD, CLPTM1L, CNP, REEP4, UBE2I, DPM2, SH3GL1, PGAP6, CPNE1, RGS19, AP2M1,
GDI1, AK8, EHMT2, RPL18, APMAP, SMPD2, RPUSD1, MTA2, TRIM11, GNAI2, DYNC2I2, MROH6, CPLANE2, SCAP, DDOST, UNC119, AKT1, SLC35B2, GMPPA, GSS, FDXR, RANGAP1, DGCR2, SENP3, U2AF2,
KIFC2, CNPY3, DEAF1, TSPAN4, KDELR1, TBC1D9B, CCDC137, MAN1B1, ZNF513, TRAPPC1, ZNF446, SSBP4, SSH3, CFL1, GPR137, PNKP, TSNAXIP1, WIPI2, AAMP, EFEMP2, DXO, ZC3H7B, CD81, HPS1, CNTROB,
GPRIN1, APH1A, CYBC1, SPATC1L, RNF26, JMJD8, GIPC1, ARSA, GRN, BBLN, TPGS2, MVB12A, DGKQ, FAM174C, CANT1, PIERCE1, RETREG2, TP53I13, UBE2Q1, PPM1M, ANKS6, SMARCB1, CBX6, PEF1, GNL1,
B3GALT6, CSK, CHMP1A, SAE1, ATF6B, MOSPD3, MAPK7, SLC39A13, LZTR1, FBF1, SGSH, VPS26B, ATP13A1, GANAB, TEDC2, NCDN, TRIR, IMPDH1, FBXL19, SLC25A39, AP3D1, AMPD2, RBCK1, PCNX3, YWHAQ,
HCN3, PRELID1, RBM10, WIZ, POLR2E, SIRT6, CD2BP2, PRMT6, SLC38A10, TPD52L2, TMEM259, TARBP2, TAGLN2, MED29, LZTS2, ADISSP, RPS6KA4, POLD1, NAGLU, PCGF2, ZNF580, YIPF2, HDAC1, MARVELD1, RIC8A,
PGAM1, CFAP119, LLGL1, NLGN2, PTBP1, DCTN1, POLDIP3, MAN2B1, FAAP100, TUBG2, MCRIP1, FAM50A, FUCA2, RHBDL1, SV2A, MRGBP, PTPRA, ZNF503, IKBKG, SLC25A22, SND1, ENTR1, PNMA6A, STK11IP, POFUT1,
SRSF9, SPEF1, ZBTB22, VAT1, OSBPL5, STK36, SLC39A7, PHF23, PRXL2B, TOR2A, MGAT1, PLD2, CYB5R3, TOP1MT, PCSK4, BLOC1S4, FGD1, LOXL1, CHID1, MINK1, BSG, AGBL5, GAS2L1, PPP6R1, EVA1B,
ARF5, FUOM, STX5, TMED9, AP2A1, GRINA, CARHSP1, FNDC4, DAP, AMDHD2, ARF1, TLCD1, TMEM54, VKORC1, FZR1, LIG1, CLSTN1, PES1, TSSK6, MTX1, IRF3, RAB5C, GJD3, TXLNA, UNC93B1

Transcription factor: HMG20B (high mobility group 20B)
